Organism: Bos taurus
Source: Gene Ontology annotations
Aspect: biological process
Evidence codes: IEA electronic annotation

Genes annotated directly (1):
- SRP9 (signal recognition particle 9): involved in, IEA

Further genes annotated to more specific terms (2):
RACK1, SHFL

GO term: negative regulation of translational elongation
Any process that stops, prevents, or reduces the frequency, rate or extent of translational elongation.
Identifier: GO:0045900
Synonyms: down regulation of translational elongation; down-regulation of translational elongation; downregulation of translational elongation
Parent terms: is a regulation of translational elongation; is a negative regulation of translation
Regulates: negatively regulates translational elongation
Child terms with annotated genes: negative regulation of translational frameshifting (2)
